Transcription factor: CASZ1 (castor zinc finger 1)
Species: Homo sapiens
Database: ChEA3 tissue library, adipose
Content: genes co-expressed with the factor in samples of this tissue

Co-expressed genes (300):
RP11-32B5.1, RP5-1041C10.3, HSP90AB7P, RP11-51O6.1, EEF1A1P10, RP11-172C16.4, AC026271.5, NPM1P52, RP13-347D8.1, VDAC1P10, OLA1P1, BTF3L4P1, AHCYP7, RP11-42O15.2, RP11-361A23.3, TMPOP2, IMMTP1, SEPHS1P4, YWHABP1, RPS7P11, RP4-764D2.1, SBF1P1, SETP1, GMCL2, ABCD1P5,
PSMD8P1, LAPTM4BP2, EIF3LP3, TECRP2, DYNLL1P3, PAICSP2, CYCSP48, CTD-2538A21.1, COX6CP16, SEPTIN7P7, RP11-265G8.3, AC016716.1, AC016772.4, HSPD1P2, TBCAP1, RP13-93L13.2, KRT19P1, ANP32AP1, AC111200.7, PA2G4P2, RP11-460I13.6, IGBP1P4, VDAC1P5, RP5-854E16.2, SP3P,
MEMO1P3, PHB1P21, EEF1A1P38, MRPL2P1, ATP5F1AP7, CNOT7P1, HSPD1P8, SNX6P1, SUCLA2P3, C1DP2, PCNPP3, MSNP1, RBMXP1, RP13-75G22.1, RP11-347H15.2, AC017079.3, CCNQP1, RP1-22N22.1, RP11-90H3.1, RANP5, RP1-3E10.2, RP11-164H5.1, RP11-77P16.1, B3GAT3P1, KB-1205A7.1,
COX5BP1, RP5-837I24.1, RPS4XP19, ARHGAP42P1, PPP1R14BP2, RPL7L1P12, RP11-30M20.1, RP3-514P16.1, RP1-136J15.5, CTAGE12P, DCAF8L2, ATP5F1BP1, EEF1A1P16, PMPCAP1, SMARCE1P1, CTD-2102P23.1, VPS35P1, RP11-253I19.4, RP11-524L6.2, DDX6P1, RP11-154D3.1, GYG1P3, RP11-286H14.4, RP11-567G24.1, SCDP1,
CTD-2122P11.1, KRT18P43, RP11-674I16.1, RPL10L, SLC31A1P1, PFN1P1, GSTA7P, PIN4P1, ZFYVE9P1, AC009413.2, VTI1BP3, THAP12P6, CTC-448F2.3, RPL7AP60, TUBB4BP2, RP11-759L5.2, RP11-458F8.3, TINAG, RPS8P6, ATP6V1E1P1, SFTA3, AC108039.1, AC125238.2, NDUFB9P2, RP1-192P9.1,
RPL29P24, AC092569.2, HNRNPKP1, YWHAQP7, RPS19P1, FOXJ1, YWHAEP5, RP11-272G22.2, GOLM2P1, RP3-406A7.3, RP11-369G6.2, RP11-389O22.4, VEZF1P1, GS1-309P15.4, RPL15P1, UBBP2, BTF3P4, COP1P1, RPS8P3, RPL36AP6, RP11-343B5.1, EEF1A1P24, RP11-543B16.2, EXOC5P1, EXOC3L4,
CTD-2200P10.1, CTD-2061E19.1, PEBP1P2, RP4-580O19.2, RP11-215P8.1, AC114755.4, NUTF2P6, RPL17P51, RP4-570O12.2, EEF1A1P17, RP11-666O2.5, RP11-229A12.2, FOXA1, RP11-700P18.1, DNAJB1P1, CTC-235G5.2, RP11-440K22.1, TNRC18P2, RP11-265B8.5, EEF1DP5, EIF5AP2, RP11-379K17.5, EIF5AP4, CYCSP33, RP11-538P18.1,
ATP5MC2P1, CCT5P2, RANP6, RP11-104D3.2, AC104076.2, HLA-G, SEC14L3, RP11-672L10.5, HNRNPMP1, AC079305.5, AC068137.13, RAB6C, CTB-85P21.1, RP11-204K16.1, RP11-109P14.8, EEF1B2P2, RNF5P1, RP11-313E4.1, BMI1P1, RP11-77I22.4, RPL5P29, SUMO1P1, HSP90B2P, RPS17P2, RP11-30K9.7,
ABCF2P1, CTD-2501O3.2, ZFAND6P1, RP11-643G16.3, RP5-934G17.6, RPL7AP38, RP11-356M20.1, RPL7P57, RP11-126D17.1, AF131215.1, CYCSP38, PKMP4, CTC-398G3.2, RP11-829H16.2, AC010492.2, RP1-182O16.1, RPSAP25, RPL12P21, EEF1A1P7, TMEM238, RPSAP23, RPS4XP20, PON1, RP11-329A14.2, CTD-2179L22.1,
AC092573.2, HNRNPCP4, RP11-347C18.1, RP11-252I13.1, PA2G4P1, RP11-214N15.5, RPL31P11, ENTR1P2, RPL7P5, TBPL2, RND1, RPL24P4, GAPDHP51, RPSAP28, CYCSP1, NDUFB5P1, EEF1A1P15, VTI1BP1, HNRNPCP10, RP3-507I15.1, EEF1A1P12, RP3-406A7.1, NACA4P, AC006445.6, RP11-641C17.1,
UBBP4, RPS23P7, BTF3P7, RP11-478H16.1, NUFIP1P1, TCP1P1, CBX3P5, RP11-385M4.2, RPS4XP21, BTF3L4P3, ARL2BPP2, RP11-388B24.4, RP11-241J12.3, AC017081.2, RPL4P4, CTAGE10P, NUTF2P7, LA16C-3G11.7, AC104651.2, RPSAP11, H3P38, IGBP1P3, CHTF8P1, RP11-296A18.5, AC064850.4,
RPL21P13, NKX2-1, NPM1P43, RP11-7D5.2, RP5-972B16.2, CCT4P1, RP11-147K6.2, NPM1P49, MTHFD1P1, PGAM1P2, SOCS5P5, AC099535.4, PKMP1, AFG3L2P1, TCEA1P3, CDK7P1, PROS2P, AC083862.6, RPSAP31, EEF1A1P29, RP5-836E8.1, ARL6IP1P1, TUBB8P9, RP3-417G15.1, TUBB8P6
